abolished histone demethylase activity (H3-K9 specific)
Schizosaccharomyces pombe, PomBase single-locus phenotype annotations

A molecular function phenotype in which H3-K9 specific histone demethylase activity is absent.

Identifier: FYPO:0007504
Synonyms: histone demethylase activity (H3-K9 specific) abolished
Parent terms: is a abnormal histone demethylase activity

Genes whose perturbation gives this phenotype (1):
- lsd1 (histone demethylase SWIRM1): lsd1-KK603AA (amino_acid_mutation, Not assayed or wild type, Enzyme assay data) PMID:17434129
